Organism: Homo sapiens
Source: Enrichr library DepMap WG CRISPR Screens Broad CellLines 2019
Set type: genes whose CRISPR knockout reduces the fitness of a cancer cell line
Resource: https://depmap.org/

Genes (512):
TRIM45, STK11, SLC25A22, MED25, NUDT16L1, WDR83OS, LCMT1, RPUSD4, POLE3, CTDNEP1, ALAS1, PGPEP1, VAPB, RFFL, CFAP410, PDHB, XYLT2, TLCD1, SCNM1, CDC25B, COQ7, CHTOP, HNRNPF, SREK1, CMIP,
MIDN, MRPS28, TRUB2, SNRPB2, KMT2D, SDHAF1, TM7SF2, EML2-AS1, CARS2, POLE4, MRPL23, MSRB1, TRPS1, TRIP13, GPR61, WDR62, BORCS8, KATNA1, QRICH1, XPNPEP3, SEPHS1, GATAD2A, BCAS3, KLF16, FPGS,
DDA1, ASPM, SET, TBX4, PPP4R1, PPM1G, HOMER3, CDCA3, GLRX3, NDUFB7, MINDY1, LIMD2, ELAVL1, MYCBP, TMEM127, NDUFA3, KLF7, NDUFB3, SRRD, H2BC21, MTFMT, MED24, MED15, PDCD6IP, BIRC6,
NGF, UBE2Z, MRM3, ECT2L, TYMS, TBX2, TEAD3, CPAMD8, FOXRED1, SSBP4, MTRNR2L3, FBXW9, BCDIN3D, SYCP1, EXOC2, LARP4, SYPL2, CCNC, ZNF20, ATP5PB, SLC38A2, USP35, CAPS, ZNF133, FRG2C,
CWC25, CCL7, NDUFAF1, GDPD1, SPTLC2, LTB4R2, NSUN4, KCTD10, NSRP1, PALB2, MTRF1L, NSUN3, MRPS2, TM2D2, ARHGEF7, YPEL1, NDUFA5, TIPRL, CS, OVGP1, SULF2, WDR83, TTC14, HIPK1, DPH1,
CCDC144NL, EXO1, CCDC85B, ANP32B, TTC5, HEATR3, WDR48, CD58, KHSRP, TSHB, SCO1, CDC42SE1, CHKA, LRWD1, TBC1D28, MSL1, MAEA, DNMT1, KCNA10, LENG1, POC1A, TIMMDC1, MDM4, CASC3, DPH2,
PRP4K, WDR54, XRCC1, H2BC18, CRAMP1, NCLN, PI4KB, PPME1, POTEI, ELOF1, MRPL1, PYGM, GATC, TUFM, CLPP, GATA3, APC, ANKRD11, BSG, SALL4, MRPL46, SKA2, MRPL24, LINC02875, TSPAN31,
MIMS1, GH2, TMT1A, SLC22A15, ATP9A, SCO2, FCHO2, FUBP1, BRD2, KCNB1, AP2A1, TFAP2C, MRPL47, BTAF1, TRMT10C, FAAP20, SAFB, CHTF18, LIG1, TBC1D29P, C3orf38, RAB22A, ATP5PF, ZNF100, FBXL18,
MEN1, OVOL2, ENSA, NDUFB5, COA6, RAI1, JUND, GPHRA, SLC16A1, RBM15, MRPS18C, CYB5R4, PPCDC, NUFIP1, NXT1, RBM38, SLC1A5, OGDH, FDX1, GRHL2, CSNK1D, GAB2, MEMO1, NDUFAF2, NCOA4,
LRRC15, HMBS, COX19, MPV17L2, OPA1, ZSWIM7, AMD1, BRAP, IFNLR1, BAZ1A, SRSF5, NDUFA9, GNB2, COX14, CCS, MPC2, RBM4, NDUFS7, SPTSSA, SLC25A1, ARMC5, GNAT2, RNASEH2A, NCOA3, COIL,
INTS12, TWF1, NT5C, TRIM49C, COX18, OSBP, MED23, PCK1, UBE4B, PSRC1, PTMA, RPUSD3, NRBF2, CEP97, NDUFS3, ZC3HC1, ACTG1, FDFT1, PIAS4, FAAP100, SLC2A1, CDK12, CD101, TPM4, SYT6,
HNRNPUL2, PHACTR3, NFATC2IP, KIF18B, COX16, PARD6B, SIVA1, MDH2, OVCA2, ATP5PO, NDUFA13, CCNF, NPIPB5, UQCR10, DAZAP2, UBFD1, KHDRBS1, HEATR6, CDV3, CARM1, NDUFC2, FKBPL, COX11, TNS2, FANCF,
PRODH, DET1, PET100, OST4, SLC4A5, LMAN2, ZBTB7A, KNTC1, PPM1E, PEX26, NDUFB9, CAND1, MCRS1, COA3, STX4, SIKE1, PMM2, EAF1, MZT2A, CTC1, HJV, MAD2L1BP, API5, FANCM, DDX39B,
MTG1, CCDC137, IER3, NARS2, ASCL5, CLCC1, SP1, GABPB2, COP1, FECH, PABIR1, MRPL51, GTF2F1, TMEM242, VANGL1, CASQ2, XXYLT1, LIG3, CPAP, BRD8, PPP6R3, TRIT1, NDUFAF7, CENPO, GTPBP8,
TAF1A, MICOS13, CCDC106, MRPL44, HENMT1, H3-3B, H2BC15, MRPL48, PCNT, DNM1, CDK4, TMEM167A, PRICKLE2, ZNF629, ADAMTS9, ANGPTL6, CHP1, UMPS, BICDL2, CENPP, TRNP1, ASF1B, ZNF335, NDUFC1, RAD54L,
NDUFA10, DDX28, DDX39A, NDUFAF4, SLC25A28, SP5, PTCD1, APPBP2, PREX1, MDC1, USP19, LDB1, ALDH18A1, TFB1M, GSTM5, METTL2B, DUSP4, KIF22, ASNS, SUDS3, CD5, ZNF511, CLUH, NOA1, BCL2L15,
SMG8, UTP6, MALSU1, RMND1, RPL13A, MRPL37, FIS1, TUBA4A, SLC30A9, BRAT1, STRA13, AAAS, FDX2, INS, TROAP, H2AC14, ACACA, SLC25A19, CEPT1, NDUFS8, TVP23C, DHX40, UXS1, ISYNA1, SLC25A24,
KRT17, MUS81, REXO2, DMAC1, RBX1, NDUFAF6, ESR1, ATP5MG, TRPM5, GON4L, MRPS30, ALDH1L1, MRPL22, RAB10, GTPBP10, DNAJA1, PDHX, RFK, SLBP, PAICS, OXSM, PDE12, PFDN4, PYURF, DPF2,
DDN, GOLGA6D, TUBD1, CCP110, FOXA1, PIK3CA, DENND2C, ACLY, SYNPR, CYP4F11, CADPS, TBP, GPI, SPICE1, LETMD1, PSAT1, NDUFS1, BOLA2, BRIP1, SMARCA5, INKA2, CASS4, CDH26, ADNP, TMEM97,
ASH2L, USP32, CYP24A1, UBA6, DTD2, PFAS, NME6, TEFM, PTPRG, RNFT1, TEX14, S100A11, CDK2AP2, NDUFB2, CABIN1, LYRM2, MED31, RSBN1, CEP135, CSH2, DSCC1, NMNAT1, MRM2, PEF1, KDSR,
PTGFRN, SHLD1, DLAT, SV2A, EPS8L3, H3C1, SKAP1, CEP152, MDM2, ALG12, DAZAP1, LIAS

Set: KPL-1
